Set: GOBP_RESPONSE_TO_INTERLEUKIN_4
Species: Homo sapiens
Database: MSigDB 2026.2.Hs, GO biological process
Description: response to interleukin-4
Exact source: GO:0070670

Members (29):
ADAMTS13 CCL11 CD300LF CD40 CD83 CITED1 DCSTAMP GATA3 IL13RA1 IL20RA IL20RB IL22RA1 IL24 IL2RG IL4 IL4R JAK1 JAK3 LEF1 PARP14 PTPN2 PTPRC RUFY4 SHPK STAT5A
STAT6 TCF7 XBP1 XCL1
